# secondary metabolic process

Organism: Canis lupus familiaris
Source: Gene Ontology annotations
Aspect: biological process
Evidence codes: IBA biological aspect of ancestor; IEA electronic annotation

The chemical reactions and pathways resulting in many of the chemical changes of compounds that are not necessarily required for growth and maintenance of cells, and are often unique to a taxon. In multicellular organisms secondary metabolism is generally carried out in specific cell types, and may be useful for the organism as a whole. In unicellular organisms, secondary metabolism is often used for the production of antibiotics or for the utilization and acquisition of unusual nutrients.

Genes annotated directly (1):
- ACMSD (aminocarboxymuconate semialdehyde decarboxylase): involved in, IBA; IEA

Further genes annotated to more specific terms (22):
- TYRP1 (tyrosinase related protein 1)
- MC1R (melanocortin 1 receptor)
- FMO1 (flavin containing dimethylaniline monoxygenase 1)
- BDH2 (3-hydroxybutyrate dehydrogenase 2)
- SULT1C4 (sulfotransferase family 1C member 4)
- AKR1C3 (aldo-keto reductase family 1, member C3 (3-alpha hydroxysteroid dehydrogenase, type II))
- DCT (dopachrome tautomerase)
- CYP1A1 (cytochrome P450 family 1 subfamily A member 1)
- SLC45A2 (solute carrier family 45 member 2)
- ARL1 (ADP ribosylation factor like GTPase 1)
- AKR7L
- OCA2 (OCA2 melanosomal transmembrane protein)
- CITED1 (Cbp/p300 interacting transactivator with Glu/Asp rich carboxy-terminal domain 1)
- FMO2 (flavin containing dimethylaniline monoxygenase 2)
- CYP1A2 (cytochrome P450 family 1 subfamily A member 2)
- CYP2W1 (cytochrome P450 family 2 subfamily W member 1)
- ASIP (agouti signaling protein)
- CYP2A13 (cytochrome P450 family 2 subfamily A polypeptide 13)
- CYP2D6
- CYP2A7 (cytochrome P450, family 2, subfamily A, polypeptide 7)
- LOC610105 (cytochrome P450 2K6-like)
- TYR (tyrosinase)

Identifier: GO:0019748
Synonyms: secondary metabolism; secondary metabolite metabolic process; secondary metabolite metabolism
Parent terms: is a metabolic process
Child terms with annotated genes: melanin metabolic process (8); siderophore metabolic process (1); toxin metabolic process (8); phenylpropanoid metabolic process (3); polyketide metabolic process (2); secondary metabolite biosynthetic process (10)
